Gene list: PMC9775567-biomolecules-12-01837.nxml--CDK2 49 CDK2
Species: Homo sapiens
Database: Enrichr library Rummagene kinases
Study: PMC9775567
Set type: gene sets mined from supplementary tables of open-access papers
Resource: https://rummagene.com/

Genes (38):
MCM3, CDC6, PA2G4, CDT1, HMGB2, CCNB1, BRCA1, GMNN, CKS1B, DBF4, RPA1, CCNB2, CDC45, ORC2, MYBL2, MCM2, HMGA1, LMNB1, MCM6, ORC1, PCNA, CDC7, MCM4, CDC25A, CDK6,
CCND3, CDK1, MCM7, TUBG1, CCNE2, CCNA1, CCND1, CDKN3, CDC20, PAICS, CKS2, BIRC5, CDKN1A
